# intracellular triglyceride homeostasis (GO:0035356)

Organism: Rattus norvegicus
Source: miEAA, GO Annotations indirect mature

microRNAs (6):
- rno-miR-140-5p
- rno-miR-9a-5p
- rno-miR-34a-5p
- rno-miR-200a-3p
- rno-miR-138-5p
- rno-miR-93-5p
